short defecation cycle WBPhenotype:0000209
Caenorhabditis elegans, WormEnrichr library Phenotypes WormBase 2018

Set type: genes associated with a phenotype

Genes (36):
cyp-29A3, cyp-34A6, 21ur-5552, Y17G9A.89, cyp-33D1, daf-22, C07D8.6, dec-9, dec-7, itr-1, acox-1.6, dhs-28, dsc-1, F53F1.2, flr-4, dec-10, unc-16, cyp-14A5, acs-20, flr-3, 21ur-14047, 21ur-7652, cyp-35A4, 21ur-9255, nlt-1,
cyp-33C6, F35C8.5, dach-1, elo-2, flr-1, tat-2, cyp-33C5, cyp-31A3, cyp-34A9, dsc-3, lec-3
